# Mesangial proliferative glomerulonephritis

Organism: Homo sapiens
Source: Enrichr library Rare Diseases GeneRIF Gene Lists
Set type: genes associated with a disease
Resource: https://www.ncbi.nlm.nih.gov/gene/about-generif

Genes (58):
- NPHS1 (NPHS1 adhesion molecule, nephrin)
- TBX21 (T-box transcription factor 21)
- F10 (coagulation factor X)
- IFNG (interferon gamma)
- IL6 (interleukin 6)
- SMAD1 (SMAD family member 1)
- GATA3 (GATA binding protein 3)
- ACE (angiotensin I converting enzyme)
- VSIG4 (V-set and immunoglobulin domain containing 4)
- TLR4 (toll like receptor 4)
- USP2 (ubiquitin specific peptidase 2)
- PIAS4 (protein inhibitor of activated STAT 4)
- CFH (complement factor H)
- PTX3 (pentraxin 3)
- KAT5 (lysine acetyltransferase 5)
- TNFSF13B (TNF superfamily member 13b)
- CCN2 (cellular communication network factor 2)
- FCGR2A (Fc gamma receptor IIa)
- TRPC6 (transient receptor potential cation channel subfamily C member 6)
- FGF1 (fibroblast growth factor 1)
- TNFSF13 (TNF superfamily member 13)
- COL4A4 (collagen type IV alpha 4 chain)
- ITGA2 (integrin subunit alpha 2)
- SLC22A17 (solute carrier family 22 member 17)
- TCF3 (transcription factor 3)
- IL17A (interleukin 17A)
- KLK4 (kallikrein related peptidase 4)
- C3 (complement C3)
- COL4A5 (collagen type IV alpha 5 chain)
- CD86 (CD86 molecule)
- EDNRA (endothelin receptor type A)
- CCL2 (C-C motif chemokine ligand 2)
- TIMP1 (TIMP metallopeptidase inhibitor 1)
- SPHK2 (sphingosine kinase 2)
- SRC (SRC proto-oncogene, non-receptor tyrosine kinase)
- MMP11 (matrix metallopeptidase 11)
- TNFSF12 (TNF superfamily member 12)
- MIR422A (microRNA 422a)
- FASLG (Fas ligand)
- MEFV (MEFV innate immunity regulator, pyrin)
- SSX2IP (SSX family member 2 interacting protein)
- TGFB1I1 (transforming growth factor beta 1 induced transcript 1)
- ELANE (elastase, neutrophil expressed)
- COL4A3 (collagen type IV alpha 3 chain)
- NPHS2 (NPHS2 stomatin family member, podocin)
- ITGB1 (integrin subunit beta 1)
- FGFR1 (fibroblast growth factor receptor 1)
- CYP11B2 (cytochrome P450 family 11 subfamily B member 2)
- INF2 (inverted formin 2)
- CD80 (CD80 molecule)
- IL10 (interleukin 10)
- TGFB1 (transforming growth factor beta 1)
- F2RL1 (F2R like trypsin receptor 1)
- CYLD (CYLD lysine 63 deubiquitinase)
- ITGA1 (integrin subunit alpha 1)
- MMP9 (matrix metallopeptidase 9)
- NFKB1 (nuclear factor kappa B subunit 1)
- TLR3 (toll like receptor 3)
